microRNA set: mir-3912
Species: Homo sapiens
Database: miEAA, miRBase Family precursor

microRNAs (1):
- hsa-mir-3912
